Organism: Homo sapiens
Source: Harmonizome dataset GO Biological Process Annotations 2015
Set type: biological process

Genes (112):
SLIT3, AGTR2, F7, NCOA1, SERPINF1, CA9, TXNIP, BGLAP, PSPH, TFAP4, TGFB3, MSTN, SREBF1, TACR1, KLF9, SPHK1, SFRP1, TGFB1, CD38, NKX2-2, SERPINA7, CCL21, PTGER2, ASS1, CLDN4,
MBP, GBA1, RPS6KB1, ARG1, OXT, UCN3, CASP9, AACS, TRIM63, FOSL2, CAV1, SMYD3, JUNB, IGFBP7, GJB2, CCL19, TGFB2, BDH1, TGFBR3, CAD, NKX3-1, CCL2, FECH, ELK1, FOS,
KCNJ11, CALR, UGT3A2, THBS1, TRH, TSPO, RELA, DSG2, MTAP, SIN3A, MAOB, TNFSF4, DSG1, EGFR, IL6, FOSB, DUSP1, AVPR1A, CYP11A1, SRC, FOSL1, DCPS, CDK4, CCR7, NDOR1,
TK1, HOXB13, TYMS, UTS2, EPO, AQP1, PLN, PPARG, FBXO32, CPS1, AANAT, CCND1, GNG2, SLIT2, NR1H3, NEFL, DEFB1, PLAT, SRD5A2, EDN1, RAMP2, CDKN1A, NTRK3, ADCY6, CRH,
ACOD1, AVP, OXTR, TLR2, TH, STAR, NCF2, SLC18A2, BAD, GAS6, PAX6, GNB1

Set: response to ketone
Any process that results in a change in state or activity of a cell or an organism (in terms of movement, secretion, enzyme production, gene expression, etc.) as a result of a ketone stimulus. (Gene Ontology, GO_1901654)
Link: http://amigo.geneontology.org/amigo/term/GO:1901654
